Organism: Drosophila melanogaster
Source: Alliance of Genome Resources disease annotations
Evidence codes: IEA electronic annotation

Associated genes (2):
- CG12728 (uncharacterized protein): implicated via orthology, IEA based on NHEJ1 (Hsa)
- CG32756 (uncharacterized protein): implicated via orthology, IEA based on NHEJ1 (Hsa)

Disease: severe combined immunodeficiency 124
A severe combined immunodeficiency that is characterized by the onset of recurrent infections in infancy or early childhood and that has material basis in homozygous or compound heterozygous mutation in the NHEJ1 gene on chromosome 2q35.
Identifier: DOID:0061090
Synonyms: CERNUNNOS-XLF DEFICIENCY; IMD124; Immunodeficiency 124; NHEJ1 Syndrome; SCID, Autosomal Recessive, T Cell-Negative, B Cell-Negative, NK Cell-Positive, with Microcephaly, Growth Retardation, and Sensitivity to Ionizing Radiation; Severe Combined Immunodeficiency with Microcephaly, Growth Retardation, and Sensitivity to Ionizing Radiation
Parent terms: is a autosomal recessive disease; is a microcephaly; is a severe combined immunodeficiency; is a Growth Disorders
